# H3K9me3 brain mm9

Organism: Mus musculus
Source: Enrichr library ENCODE Histone Modifications 2015
Set type: genes marked by a histone modification in a cell type, from ChIP-seq
Resource: http://genome.ucsc.edu/ENCODE/downloads.html

Genes (522):
Fbxl8 Frmpd1os Dppa5a Or3a1b Gm266 Itga7 MIR3096 Or1j1 G530011O06Rik Tsnax Mnx1 Cgnl1 Pcdha6 Mrgprb1 Prr23a2 Gnasas1 Celsr2 Cfap107 Sp110 Csnk2a2ip Col8a2 Garem2 Popdc3 Prr5 Pcdhga2
Or2a5 Tmco5a Efcab6 Pcdhga6 Map10 Pcdhgb8 2700054A10Rik Vamp5 A930003O13Rik Mrgprb4 Slc30a2 Pisd-ps2 Zcwpw1 Slc6a11 Pde8a Speer4cos Gpc2 Ube3c 9530059O14Rik Artn Snrk Asb18 Pelo Gm10512 Lppos
Nodal Cyp2b19 Pcdhgb4 Mkrn2 4930599N23Rik 1700001L05Rik Map7 Rbmxl2 Mcts2 Peg3 Pcdhga1 Impact Peg10 Nnat Trpc1 Slc25a2 Mir127 Tmem267 Xlr Prpf39 Naxd Mir375 Rars2 Sh3bgrl2 Hspa9
Cdkn1c Or3a4 Adcy5 Lpar3 Itpkb Lgr5 Pcdhga4 Pcdha8 Gm12887 Timp3 Rbm46 Timp2 Ddx4 Pcdhgb7 Pars2 Xkr4 Lrrc66 Zfp873 Trim24 Eif5a2 Mei1 Npas2 BC021891 Rab10os Gm19583
Sgcz Zfp667 Mroh2a Pcdha5 3110082J24Rik Gabrq Pcdha2 Ltbp2 Foxa2 Foxd2os Pgcka1 Rgl3 Sec31b Clic6 Tlx3 Lemd2 Rbm28 Gcnt4 Pcdhb19 Gm4349 1700030C10Rik Sowahb Cul3 Pcdhb10 Hoxc4
Lyrm7os Marchf7 Stag3 Bckdhb Serpinb6d Prph2 A930009A15Rik Dazl Jazf1 4930447C04Rik Prkca Elovl2 D030025P21Rik Rassf10 Rtn1 Elf2 Pcdhb18 Ceacam5 Prim1 Ribc2 Selenoi Smyd3 Aadacl4fm2 Mir432 Mtus2
Rad21l AY761185 Orc3 Hoxb3 Mir1199 D1Pas1 Oog3 Mir5103 Slc9a8 Twist1 Hdhd3 Pcdha11 Ppp1r36 Mir433 Rbm11 Mir434 Mir124a-2 Hoxa11os Fndc3c1 Krtap12-23 Tmem185b Tsc22d3 Pcdhgb2 Pcdhga7 Pcdhb8
Tbx15 Ubqlnl Pcdha3 Smc1b Kcnq1ot1 Atxn2l Ptprt Klrc1 Klf14 Mov10l1 Zic4 1700049E22Rik Gp1bb Tcfl5 Platr8 2310043O21Rik 9430069I07Rik Dach1 2410017I17Rik Zfp286 Zrsr2-ps1 Apip Cmklr1 Pcdha4b Csf2ra
Rgmb Pcdhgb5 Or6z6 Plce1 Smok2b 6430411K18Rik Trank1 Pdha2 Defb23 Invs Pdhx Pcdha12 Lmo1 Dnaaf6 Slain2 Vmn2r29 Lmx1b Lin7c Rrp1 9430021M05Rik Mir30a Slc5a5 Pcdhb22 Sdr16c6 Sox17
Glt28d2 Erp44 Lpp E030030I06Rik Peg13 Bmi1 Fas Slc38a4 Vgll2 Maml2 Plagl1 St3gal6 Pcdhga3 Or6z7 Fignl2 Csrnp1 Gm5334 Zfp42 Morc2a Zfp445 Gabrr1 Tdrd5 Syce1 Il17ra Taf7
Nap1l5 Rnf113a2 Fosl1 Zfp2 Ctsj Pcdhgb6 AU022751 Plcg2 Timeless Pisd-ps1 Taf7l Il3ra 1700097N02Rik Apold1 Parp12 Zfp872 Foxe1 Kcnk15 Acmsd Htatip2 Pisd-ps3 Gm17821 Mettl2 Chrna5 Scin
Rps19-ps3 Nck2 Zfp423 Pramel12 H2-Q1 Or2av9 Snord23 Pcdhga10 Ctsq Aadacl4fm1 Usp29 Mroh5 Itpripl2 Sirt5 Crlf2 Hapln2 Pdgfa Pcdha1 Gm5084 Vmn2r56 Snta1 Sox4 Tasor Gpr50 C130021I20Rik
Morc3 4930529C04Rik Syt2 Bsx 3830403N18Rik Atp8b1 Mir1188 Hsf5 Pcdha7 Zfp110 Fat1 Rbpms2 Tmem200b Cks1brt Or1e17 Hspb1 Pinc Snora26 Spmip4 Tuba3b Ube2d2b Pcdha10 Rpl10l Mir330 Sowaha
Boll Pcdhga5 Trpm8 Ppa2 Aqp3 Rbmxl1 Mrps2 Dhx33 Zbtb33 Foxd4 Pabpc1 Nup62cl 4930405J17Rik Tbx20 Tuba1c Kirrel2 3110070M22Rik Cypt3 A230070E04Rik Jam2 Crtap Podxl2 Rapgefl1 Vsx1 Zbtb40
Pcdhga11 Eml2 Kcna7 Cbx7 Snx15 Gucy2f Zfp369 Trp53rkb Morc2b Chuk Atp9a Myrip Mir1906-2 Dmc1 Nhlrc1 Pcdhb4 Gm4224 Il17rd Calb1 Smpdl3a Dnajb3 Eras Gm53 Dao Hoxa13
Scarna3a Irx1 Sox21 Cyp2t4 Mir1843b Ints1 Pparg Fam193b Hoxa11 4930515B02Rik Dapk3 Dnah8 Hes2 Xkr6 Gins1 Mtln Dmrta1 Pcdhga12 Gm4566 H2-T5 Lhfpl3 Slc25a31 Rbm46os Or7c70 Mir335
Meioc Zfp513 Kbtbd7 Nxf2 Meg3 Lhx4 Ugt1a1 Grhl2 4931431C16Rik Oasl1 Gm6194 Vgf Plekha2 Mir341 Duxf4 Fbxo47 Pax5 Sox30 Mir1929 Foxd2 Sp140l1 Zfp90 Erich6b Dpysl4 Erfe
Vmn2r109 Gm5069 Henmt1 Stra6l Ccdc14 Pcdhga8 Gnas Rn45s Rps4l Sfmbt2 Cyp21a1 Six2 Mir3058 Kif5a Pcdha9 Cand2 Ppp4r2 Gm9079 Sstr2 F2rl1 Arrdc5 Or1e35 Sgce Rprml Cyp3a11
Foxo3 Trim54 Fbxo46 Castor1 Airn Nlgn2 Selenon Col5a1 H2-M1 Pcdhb3 Ccdc177 Pcdhga9 Spmip3 Hoxa9 Pcdha4 Mepce Mlh3 Lrg1 Pcdhb17 Mir708 Gm21276 Myo5b Sypl2 Rtl6 Capg
Scgb1b3 Hand2 Grm4 Ppp4r4 Adamts5 Cfap73 Gabra3 Pcdhb1 Tesl1 4933406D12Rik Twsg1 Cyp2c29 Ccdc68 Sfi1 Iqsec2 Pappa Radil Fam110c Zfp68 Tradd Fkbp6 Nell1 Foxc2 Zbtb7a Whrn
Pcdhb21 Dlx5 Sytl1 Tug1 Trim52 Pcdhb2 Snord37 Gm13034 MIR193 Zfp518a Prdm13 Ajuba Ddx43 Pcdhgb1 Myef2l Pou3f2 Nlrp5 Cd2ap Snurf Grm1 Pnpla1 Slc12a4
